regulation of cell communication by electrical coupling involved in cardiac conduction
Gallus gallus, Gene Ontology annotations

Any process that modulates the frequency, rate or extent of cell communication by electrical coupling involved in cardiac conduction.

Identifier: GO:1901844
Parent terms: is a regulation of cell communication by electrical coupling
Regulates: regulates cell communication by electrical coupling involved in cardiac conduction
Aspect: biological process
Evidence codes: IEA electronic annotation

Genes annotated directly (3):
- PDE4D (phosphodiesterase 4D): involved in, IEA
- CALM1 (calmodulin 1): involved in, IEA
- CAV1 (caveolin 1): involved in, IEA
